Compound: BW-202W92
Species: Homo sapiens
Database: DSigDB
Evidence: Therapeutic Target Database

Inhibitor (4):
SCN10A, SCN1A, SCN3A, SCN4A
